phospholipid metabolic process
Candida albicans SC5314, Gene Ontology annotations

The chemical reactions and pathways involving phospholipids, any lipid containing phosphoric acid as a mono- or diester.

Identifier: GO:0006644
Synonyms: phospholipid metabolism
Parent terms: is a lipid metabolic process; is a organophosphate metabolic process
Child terms with annotated genes: glycerophospholipid metabolic process (91); inositol phosphoceramide metabolic process (6); phospholipid biosynthetic process (86); phospholipid catabolic process (10); farnesyl diphosphate metabolic process (2); isopentenyl diphosphate metabolic process (5); dimethylallyl diphosphate metabolic process (1)
Aspect: biological process
Evidence codes: IBA biological aspect of ancestor; IEA electronic annotation; IGI genetic interaction; IMP mutant phenotype

Genes annotated directly (10):
- TAZ1 (lysophosphatidylcholine acyltransferase): acts upstream of or within, IEA
- DPP2 (phosphatidate phosphatase): involved in, IBA
- DPP1 (Dpp1p): involved in, IBA
- CMD1 (calmodulin): acts upstream of or within, IMP PMID:12753246
- DPP3 (bifunctional diacylglycerol diphosphate phosphatase/phosphatidate phosphatase): involved in, IBA
- CHO1 (CDP-diacylglycerol-serine O-phosphatidyltransferase): acts upstream of or within, IMP PMID:20132453
- PLB5 (Plb5p): acts upstream of or within, IMP PMID:16759910
- CAALFM_C600230WA (uncharacterized protein): acts upstream of or within, IEA | involved in, IBA
- CHO2 (phosphatidylethanolamine N-methyltransferase): acts upstream of or within, IEA
- OPI1 (transcriptional regulator): acts upstream of or within, IGI with SGD:S000001012 PMID:14587102

Further genes annotated to more specific terms (109):
- GPI15
- KCS1 (inositol polyphosphate kinase)
- PLD1 (phospholipase D)
- GPI7 (mannose-ethanolamine phosphotransferase)
- DPM1 (dolichyl-phosphate beta-D-mannosyltransferase)
- SLC1 (1-acylglycerol-3-phosphate O-acyltransferase)
- CDS1 (phosphatidate cytidylyltransferase)
- CAALFM_C602420WA (phosphatidylglycerol phospholipase)
- SEC14 (phosphatidylinositol/phosphatidylcholine transfer protein)
- CAALFM_C600490WA (carboxylic ester hydrolase)
- ERG8 (phosphomevalonate kinase)
- STT4 (1-phosphatidylinositol 4-kinase)
- CAALFM_C505040WA (putative glycosylphosphatidylinositol-alpha 1,2 mannosyltransferase)
- SCT1 (bifunctional glycerol-3-phosphate/glycerone-phosphate O-acyltransferase)
- GUP1 (O-acyltransferase)
- HAL22 (Hal22p)
- CAALFM_C104280CA (GPI-anchor transamidase)
- CAALFM_C601300WA (putative acyltransferase)
- INO1 (inositol-3-phosphate synthase)
- GPI2 (phosphatidylinositol N-acetylglucosaminyltransferase)
- GPI13 (mannose-ethanolamine phosphotransferase)
- CAALFM_C300470WA (uncharacterized protein)
- LPT1 (lysophospholipid acyltransferase)
- PCT1 (choline-phosphate cytidylyltransferase)
- MIT1 (mannosylinositol phosphorylceramide synthase catalytic subunit)
- PLB4.5 (Plb4.5p)
- PIS1
- PSD2 (phosphatidylserine decarboxylase 2)
- SMP3 (glycosylphosphatidylinositol-alpha 1,2 mannosyltransferase)
- INP54
- MUQ1 (ethanolamine-phosphate cytidylyltransferase)
- CAALFM_C701320WA (uncharacterized protein)
- NUS1
- PEL1 (CDP-diacylglycerol--glycerol-3-phosphate 3-phosphatidyltransferase)
- CAALFM_C302690CA (dolichol kinase)
- AUR1 (inositol phosphorylceramide synthase)
- CAALFM_C110960WA (uncharacterized protein)
- SCS7 (fatty acid alpha-hydroxylase)
- ERI1
- PSD1 (phosphatidylserine decarboxylase 1)
- ARV1 (sterol homeostasis protein)
- CAALFM_C404180CA (uncharacterized protein)
- CWH43 (Cwh43p)
- CAALFM_C111620WA (uncharacterized protein)
- CAALFM_CR08430WA (uncharacterized protein)
- PIKA (1-phosphatidylinositol 4-kinase)
- CAALFM_C200790CA (diacylglycerol kinase)
- OPI3 (bifunctional phosphatidyl-N-methylethanolamine N-methyltransferase/phosphatidyl-N-dimethylethanolamine N-methyltransferase)
- AYR2 (Ayr2p)
- PTH1 (putative phosphatidate cytidylyltransferase)
- GDE1 (glycerophosphocholine phosphodiesterase)
- PIKALPHA
- CAALFM_C704090CA (uncharacterized protein)
- CAALFM_C601340CA (phosphatidylglycerophosphatase)
- CAALFM_C305300CA (bifunctional choline kinase/ethanolamine kinase)
- VPS34 (phosphatidylinositol 3-kinase)
- ERG12 (mevalonate kinase)
- GPC1
- GPI19 (phosphatidylinositol N-acetylglucosaminyltransferase)
- CAALFM_C105980WA (1-phosphatidylinositol 4-kinase)
- CAALFM_C105160CA (uncharacterized protein)
- EPT1
- SPT14 (phosphatidylinositol N-acetylglucosaminyltransferase)
- CAALFM_C407200CA (putative lipid phosphatase)
- PLB3 (lysophospholipase)
- AYR1 (acylglycerone-phosphate reductase)
- CCC2 (Cu(2+)-transporting P-type ATPase)
- DFG10 (putative polyprenol reductase)
- CAALFM_C208690CA (uncharacterized protein)
- GPI1 (phosphatidylinositol N-acetylglucosaminyltransferase)
- CAALFM_C601370WA (uncharacterized protein)
- SPO1 (putative carboxylic ester hydrolase)
- C3_03130C_A
- GPI14
- INP52
- TEP1 (putative phosphatidylinositol-3,4,5-trisphosphate 3-phosphatase)
- ATG15 (triglyceride lipase)
- SRT1 (ditrans,polycis-polyprenyl diphosphate synthase)
- BST1
- DPM2 (Dpm2p)
- IPK2 (inositol polyphosphate multikinase)
- MVD (diphosphomevalonate decarboxylase)
- SUR2 (sphingosine hydroxylase)
- CAALFM_C505210WA (uncharacterized protein)
- CAALFM_C603040CA (phosphatidylinositol-3,5-bisphosphate 5-phosphatase)
- CAALFM_C503460CA (uncharacterized protein)
- ERG20 (bifunctional (2E,6E)-farnesyl diphosphate synthase/dimethylallyltranstransferase)
- SRG1
- INP51 (phosphoinositide 5-phosphatase)
- RER2 (ditrans,polycis-polyprenyl diphosphate synthase)
- CAALFM_C100100CA (cardiolipin synthase)
- SAC1 (phosphatidylinositol-3-phosphatase)
- ICE2
- HAL21 (3'(2'),5'-bisphosphate nucleotidase)
- CAALFM_C302010CA (uncharacterized protein)
- GWT1 (glucosaminyl-phosphotidylinositol O-acyltransferase)
- MSS4 (1-phosphatidylinositol-4-phosphate 5-kinase)
- ERG9 (bifunctional farnesyl-diphosphate farnesyltransferase/squalene synthase)
- PLB2 (Plb2p)
- IPT1 (inositolphosphotransferase)
- CAALFM_C100470CA (N-acetylphosphatidylethanolamine-hydrolyzing phospholipase D)
- PLB1 (Plb1p)
- MCD4 (mannose-ethanolamine phosphotransferase)
- CAALFM_C108860CA (phosphatidylinositol-3-phosphatase)
- FAB1 (1-phosphatidylinositol-3-phosphate 5-kinase)
- CAALFM_C304350CA (uncharacterized protein)
- HMG1 (hydroxymethylglutaryl-CoA reductase (NADPH))
- IDI1 (isopentenyl-diphosphate delta-isomerase)
- SCT2 (bifunctional glycerol-3-phosphate/glycerone-phosphate O-acyltransferase)
